Organism: Homo sapiens
Source: Enrichr library DisGeNET
Set type: genes associated with a disease
Resource: https://www.disgenet.org

Genes (20):
ACAN, ASPN, CHST3, CILP, COL11A1, COL1A1, COL9A2, COL9A3, ESR1, FGFR1, FGFR3, GDF5, HIF1A, MIR100, MMP13, MMP3, PRKN, THBS2, TSLP, VDR

Set: Lumbar disc disease
